Organism: Homo sapiens
Source: Enrichr library DisGeNET
Set type: genes associated with a disease
Resource: https://www.disgenet.org

Genes (23):
- APC (APC regulator of Wnt signaling pathway)
- APOE (apolipoprotein E)
- APP (amyloid beta precursor protein)
- BACE1 (beta-secretase 1)
- EGR1 (early growth response 1)
- F2R (coagulation factor II thrombin receptor)
- F2RL3 (F2R like thrombin or trypsin receptor 3)
- GFAP (glial fibrillary acidic protein)
- HGF (hepatocyte growth factor)
- HSPA1A (heat shock protein family A (Hsp70) member 1A)
- HSPA1B (heat shock protein family A (Hsp70) member 1B)
- HSPA4 (heat shock protein family A (Hsp70) member 4)
- MIR195 (microRNA 195)
- NES (nestin)
- NGF (nerve growth factor)
- NR1I2 (nuclear receptor subfamily 1 group I member 2)
- PAWR (pro-apoptotic WT1 regulator)
- PRCP (prolylcarboxypeptidase)
- PWAR1 (Prader Willi/Angelman region RNA 1)
- PWAR4 (Prader Willi/Angelman region RNA 4)
- SERPIND1 (serpin family D member 1)
- SLC52A2 (solute carrier family 52 member 2)
- VEGFA (vascular endothelial growth factor A)

Set: Carotid artery occlusion
